# regulation of phosphatidylserine metabolic process (GO:0150178)

Organism: Homo sapiens
Source: miEAA, GO Annotations indirect mature

microRNAs (47):
hsa-miR-4691-3p, hsa-miR-186-3p, hsa-miR-5589-5p, hsa-miR-520e-3p, hsa-miR-18a-3p, hsa-miR-520b-3p, hsa-miR-5186, hsa-miR-519d-3p, hsa-miR-619-5p, hsa-miR-4707-3p, hsa-miR-20a-5p, hsa-miR-372-3p, hsa-miR-302d-3p, hsa-miR-520h, hsa-miR-106a-5p, hsa-miR-508-5p, hsa-miR-520c-3p, hsa-miR-106b-5p, hsa-miR-1234-3p, hsa-miR-93-5p, hsa-miR-1913, hsa-miR-4252, hsa-miR-302c-3p, hsa-miR-7703, hsa-miR-3934-5p,
hsa-miR-7107-5p, hsa-miR-324-3p, hsa-miR-373-3p, hsa-miR-526b-3p, hsa-miR-6778-3p, hsa-miR-520d-3p, hsa-miR-512-3p, hsa-miR-150-5p, hsa-miR-520a-3p, hsa-miR-764, hsa-miR-302b-3p, hsa-miR-449b-3p, hsa-miR-4793-3p, hsa-miR-125a-3p, hsa-miR-4731-5p, hsa-miR-520g-3p, hsa-miR-302a-3p, hsa-miR-302e, hsa-miR-17-5p, hsa-miR-5089-5p, hsa-miR-6506-5p, hsa-miR-20b-5p
